Organism: Rattus norvegicus
Source: Rat Genome Database disease ontology annotations
Evidence codes: IDA direct assay; IEP expression pattern; IMP mutant phenotype; ISO sequence orthology

Genes annotated directly (21):
- Agt (angiotensinogen): ISO from CTD PMID:8763405
- Cyp2c79 (cytochrome P450, family 2, subfamily c, polypeptide 79): ISO PMID:20495177
- mt-Nd1 (NADH dehydrogenase 1, mitochondrial): ISO PMID:18194667
- Agtr1a (angiotensin II receptor, type 1a): IEP PMID:7591011
- Mmp9 (matrix metallopeptidase 9): IDA PMID:12923405
- Mir214 (microRNA 214): ameliorates, IMP PMID:30049682
- Mmp7 (matrix metallopeptidase 7): IEP PMID:12923405
- Il6 (interleukin 6): IEP PMID:22188107
- Nos2 (nitric oxide synthase 2): IMP PMID:20360752
- Hmox1 (heme oxygenase 1): IDA PMID:16316349
- Cdkn1a (cyclin-dependent kinase inhibitor 1A): IEP PMID:17439406
- Crp (C-reactive protein): IEP PMID:22188107
- Hspa8 (heat shock protein family A (Hsp70) member 8): ISO PMID:21475814
- Nos3 (nitric oxide synthase 3): IDA PMID:20938214
- Timp4 (TIMP metallopeptidase inhibitor 4): IEP PMID:12923405
- Tnf (tumor necrosis factor): IEP PMID:22188107
- Cyp2j4 (cytochrome P450, family 2, subfamily j, polypeptide 4): IEP PMID:10779386; ISO PMID:20495177
- Myh9 (myosin, heavy chain 9): ISO from CTD PMID:18794856
- Nppa (natriuretic peptide A): IEP PMID:20139323; ISO PMID:12697975; ISO PMID:15241786; 1 more
- Nppb (natriuretic peptide B): IEP PMID:20139323; IEP PMID:22188107; ISO PMID:12697975
- Mmp2 (matrix metallopeptidase 2): IDA PMID:12923405

Further genes annotated to more specific terms (71):
Cxcl12 Avpr1a Col1a1 Ptgs1 Ace Calca Gja5 Prkg2 Cat Fn1 Nos1 Cxcr4 Cfl1 Col4a5 Mthfr Agtr2 Nppb<em2Mcwi> Adm Fgf2 Camk2d Ccnd2 Ren Acta2 Mmp2<em2Mcwi> Ppara
Ptger3 Map3k7 Lcn2 Cma1 Rela Pdgfa S100a4 Lama2 Sirt6 Tgfb1 Mpo Ptgds Alpk1 Slc9a3 Col3a1 Ace2 Cd46 Agtr1b Cfi Ltb4r Shc1 Pkd1 Dyrk1a Eif4g2 Hipk2
Nherf1 Havcr1 Rag1 Postn Hdac8 Hnf1b Kcna1 Spp1 Cxcl10 Gja1 Rag1<em1Mcwi> Alox5 Prl Cxcr3 Hp Shc1<em5Mcwi> Slc9a1 G6pd Pcnt Srsf1 Adrb1

Disease: renal hypertension
Persistent high BLOOD PRESSURE due to KIDNEY DISEASES, such as those involving the renal parenchyma, the renal vasculature, or tumors that secrete RENIN.
Identifier: DOID:1073
Parent terms: is a secondary hypertension; is a kidney disease
Child terms with annotated genes: malignant hypertensive renal disease (3); benign hypertensive renal disease (1); nephrosclerosis (22); renovascular hypertension (38); Renoprival Hypertension (1); Hypertensive Nephropathy (17)
